Rad51C-XRCC3 complex
Drosophila melanogaster, Gene Ontology annotations

A DNA recombinase mediator complex that contains the Rad51 paralogs RAD51C and XRCC3, or orthologs thereof.

Identifier: GO:0033065
Synonyms: CX3 complex; Rad55-Rad57 complex
Parent terms: is a DNA recombinase mediator complex; is a nuclear protein-containing complex
Aspect: cellular component
Evidence codes: IBA biological aspect of ancestor

Genes annotated directly (1):
- spn-B (spindle B): part of, IBA
